# Early icm, Heart

Organism: Mus musculus
Source: singleCellBase
Tissue: Heart

Markers, PMID 31271750 (2):
- Plk2 (polo like kinase 2)
- Cxcl1 (C-X-C motif chemokine ligand 1)

Papers: Context-Specific Transcription Factor Functions Regulate Epigenomic and Transcriptional Dynamics during Cardiac Reprogramming
